# oxidoreductase activity (GO:0016491)

Organism: Arabidopsis thaliana
Source: miEAA, GO Annotations indirect mature

microRNAs (1):
ath-miR397a
